Organism: Rattus norvegicus
Source: Enrichr library MoTrPAC 2023
Set type: genes responding to endurance training in rat tissues
Resource: https://motrpac-data.org/

Up-regulated or higher (21):
AABR07013111.1 AABR07034730.3 AABR07034739.1 AABR07042681.1 AABR07051551.2 AABR07051639.1 AABR07051665.1 AABR07051733.2 AABR07060872.1 AABR07060992.1 AABR07061022.2 AABR07061068.2 AABR07065645.2 AABR07065676.1 AC129815.1 Fgl2 Gpr68 Igh-6 Jchain Mzb1 Sirpb3

Down-regulated or lower (12):
- AABR07002885.1
- Agt (angiotensinogen)
- Cd177 (CD177 molecule)
- Dmrtc2 (DMRT-like family C2)
- Fam131a (family with sequence similarity 131, member A)
- Gabre (gamma-aminobutyric acid type A receptor subunit epsilon)
- Kifc2 (kinesin family member C2)
- Mmp12 (matrix metallopeptidase 12)
- Notch3 (notch receptor 3)
- Pf4 (platelet factor 4)
- Pigg (phosphatidylinositol glycan anchor biosynthesis, class G)
- Zfp84 (zinc finger protein 84)

Gene list: T66-Lung Male 4W
